Organism: Homo sapiens
Source: Rat Genome Database disease ontology annotations
Evidence codes: EXP inferred from experiment; IAGP association of genotype and phenotype; IMP mutant phenotype; ISO sequence orthology; ISS sequence or structural similarity

Genes annotated directly (61):
- CFB (complement factor B): treatment, ISO PMID:24494798
- PDIA6 (protein disulfide isomerase family A member 6): IAGP from ClinVar PMID:25741868
- CACNA1H (calcium voltage-gated channel subunit alpha1 H): IAGP from ClinVar PMID:25741868
- COL4A4 (collagen type IV alpha 4 chain): IAGP from ClinVar PMID:25741868; IAGP from ClinVar PMID:31922066
- OFD1 (OFD1 centriole and centriolar satellite protein): IAGP from ClinVar PMID:25741868
- HDAC6 (histone deacetylase 6): treatment, ISO PMID:24434010
- PTGS2 (prostaglandin-endoperoxide synthase 2): ISO PMID:17537981
- GPBAR1 (G protein-coupled bile acid receptor 1): ISO PMID:28543567
- ANKS6 (ankyrin repeat and sterile alpha motif domain containing 6): ISO PMID:16207829; ISO PMID:21119215; ISO PMID:7933831
- SEC63 (SEC63 protein translocation regulator): EXP from CTD PMID:21685914
- MMP12 (matrix metallopeptidase 12): ISO PMID:18606867
- PKD2 (polycystin 2, transient receptor potential cation channel): IAGP from ClinVar; IAGP from ClinVar PMID:10369752; IAGP from ClinVar PMID:10411676; 16 more
- GANAB (glucosidase II alpha subunit): IAGP from ClinVar PMID:25741868; IAGP PMID:27259053
- NOS3 (nitric oxide synthase 3): ISO PMID:12675853
- CTSB (cathepsin B): ISO PMID:8840269
- DLL4 (delta like canonical Notch ligand 4): treatment, ISO PMID:32685025
- MYC (MYC proto-oncogene, bHLH transcription factor): ISO PMID:21119215; ISO PMID:9422539
- ITGA3 (integrin subunit alpha 3): IAGP from ClinVar PMID:25741868
- AGT (angiotensinogen): ISO PMID:20798958
- ANO5 (anoctamin 5): IAGP from ClinVar PMID:20096397
- NEXMIF (neurite extension and migration factor): IAGP from ClinVar PMID:23615299
- INVS (inversin): severity, ISO PMID:16999740
- VPS33B (VPS33B late endosome and lysosome associated): IAGP from ClinVar PMID:25741868
- PIK3CA (phosphatidylinositol-4,5-bisphosphate 3-kinase catalytic subunit alpha): IAGP from ClinVar PMID:25741868
- CEP290 (centrosomal protein 290): IAGP from ClinVar PMID:16199547; IAGP from ClinVar PMID:16909394; IAGP from ClinVar PMID:25741868
- PRKCSH (PRKCSH beta subunit of glucosidase II): EXP from CTD PMID:21685914
- LCN2 (lipocalin 2): ISO PMID:22258321
- SLC7A9 (solute carrier family 7 member 9): IAGP from ClinVar PMID:25741868
- APOA1 (apolipoprotein A1): ISO PMID:19637234
- TMEM67 (transmembrane protein 67): IAGP from ClinVar PMID:19058225; IAGP from ClinVar PMID:25741868
- CTSH (cathepsin H): ISO PMID:8840269
- STAT6 (signal transducer and activator of transcription 6): ISO PMID:22025716
- CC2D2A (coiled-coil and C2 domain containing 2A): IAGP from ClinVar PMID:25741868
- LOC129992813: IAGP from ClinVar
- WT1 (WT1 transcription factor): IAGP from ClinVar PMID:17061122
- EPAS1 (endothelial PAS domain protein 1): ISO PMID:17322369
- PPARG (peroxisome proliferator activated receptor gamma): treatment, ISO PMID:21147840
- BECN1 (beclin 1): ISO PMID:21270095
- PLA2G4A (phospholipase A2 group IVA): ISO PMID:12490538
- PKD1-AS1 (PKD1 antisense RNA 1): IAGP from ClinVar PMID:25741868
- LRP5 (LDL receptor related protein 5): IAGP from ClinVar PMID:25920554
- PKHD1 (PKHD1 ciliary IPT domain containing fibrocystin/polyductin): IAGP from ClinVar; IAGP from ClinVar PMID:11919560; IAGP from ClinVar PMID:12846734; 11 more
- NPPB (natriuretic peptide B): treatment, ISO PMID:28416225
- NEK8 (NIMA related kinase 8): IAGP from ClinVar PMID:25741868
- TNC (tenascin C): ISO PMID:15565633
- ATF1 (activating transcription factor 1): ISO PMID:19924104
- HIF1A (hypoxia inducible factor 1 subunit alpha): ISO PMID:17322369
- BGLAP (bone gamma-carboxyglutamate protein): ISO PMID:12376805
- UMOD (uromodulin): IAGP from ClinVar
- ALG9 (ALG9 alpha-1,2-mannosyltransferase): IAGP from ClinVar PMID:31395617
- MTOR (mechanistic target of rapamycin kinase): ISO PMID:22160773
- MN1 (MN1 proto-oncogene, transcriptional regulator): IAGP from ClinVar PMID:25741868
- HDAC8 (histone deacetylase 8): IAGP from ClinVar PMID:25741868
- GNAS (GNAS complex locus): ISO PMID:28543567
- C9 (complement C9): treatment, ISO PMID:24494798
- PKD1 (polycystin 1, transient receptor potential channel interacting): EXP from CTD PMID:17932118; IAGP from ClinVar; IAGP from ClinVar PMID:10200984; 77 more
- DEUP1 (deuterosome assembly protein 1): IAGP from ClinVar
- PTGS1 (prostaglandin-endoperoxide synthase 1): ISO PMID:17537981
- SOD1 (superoxide dismutase 1): ISO PMID:23006058
- AGER (advanced glycosylation end-product specific receptor): ISO PMID:20606421
- CYS1 (cystin 1): IAGP from ClinVar PMID:25741868

Genes annotated directly: ISS from MouseDO (4):
KIF3A, PTMA, TULP3, XYLT2

Further genes annotated to more specific terms (58):
- ACE (angiotensin I converting enzyme)
- DZIP1L (DAZ interacting zinc finger protein 1 like)
- DYNC2H1 (dynein cytoplasmic 2 heavy chain 1)
- B9D2 (B9 domain containing 2)
- CD14 (CD14 molecule)
- PANX1 (pannexin 1)
- LRP6 (LDL receptor related protein 6)
- SERPING1 (serpin family G member 1)
- ARL3 (ARF like GTPase 3)
- TCTN1 (tectonic family member 1)
- TSC1 (TSC complex subunit 1)
- SPP1 (secreted phosphoprotein 1)
- PITX2 (paired like homeodomain 2)
- HAVCR1 (hepatitis A virus cellular receptor 1)
- CYP4A22 (cytochrome P450 family 4 subfamily A member 22)
- EGFR (epidermal growth factor receptor)
- SLC4A2 (solute carrier family 4 member 2)
- LOC126859690
- NEK1 (NIMA related kinase 1)
- FTO (FTO alpha-ketoglutarate dependent dioxygenase)
- IFT88 (intraflagellar transport 88)
- B9D1 (B9 domain containing 1)
- TCTN2 (tectonic family member 2)
- BRD4 (bromodomain containing 4)
- RPGRIP1L (RPGRIP1 like)
- SHOC2 (SHOC2 leucine rich repeat scaffold protein)
- MMP9 (matrix metallopeptidase 9)
- BICC1 (BicC family RNA binding protein 1)
- ONECUT2 (one cut homeobox 2)
- CDKN1A (cyclin dependent kinase inhibitor 1A)
- TMEM17 (transmembrane protein 17)
- AQP1 (aquaporin 1 (Colton blood group))
- DKK3 (dickkopf Wnt signaling pathway inhibitor 3)
- LRP2 (LDL receptor related protein 2)
- SRC (SRC proto-oncogene, non-receptor tyrosine kinase)
- CFTR (CF transmembrane conductance regulator)
- EDN1 (endothelin 1)
- ITGA8 (integrin subunit alpha 8)
- IL1RN (interleukin 1 receptor antagonist)
- ELN (elastin)
- ANGPT2 (angiopoietin 2)
- AKT1 (AKT serine/threonine kinase 1)
- DNAJB11 (DnaJ heat shock protein family (Hsp40) member B11)
- ALG5 (ALG5 dolichyl-phosphate beta-glucosyltransferase)
- CDC25A (cell division cycle 25A)
- TMEM107 (transmembrane protein 107)
- MKS1 (MKS transition zone complex subunit 1)
- NPHP3 (nephrocystin 3)
- TMEM216 (transmembrane protein 216)
- POT1 (protection of telomeres 1)
- TMEM218 (transmembrane protein 218)
- SCLT1 (sodium channel and clathrin linker 1)
- FOS (Fos proto-oncogene, AP-1 transcription factor subunit)
- MMP1 (matrix metallopeptidase 1)
- IFT140 (intraflagellar transport 140)
- C3 (complement C3)
- SLC34A1 (solute carrier family 34 member 1)
- RPS6KB1 (ribosomal protein S6 kinase B1)

Disease: polycystic kidney disease
A cystic kidney disease that is characterized by the growth of fluid-filled cysts in the kidneys that reduces kidney function and may lead to kidney failure.
Identifier: DOID:0080322
Synonyms: polycystic kidney; polycystic kidney diseases; polycystic kidneys; polycystic renal disease; polycystic renal diseases
Parent terms: is a cystic kidney disease; is a Multiple Abnormalities
Child terms with annotated genes: Meckel syndrome 1 (11); Meckel syndrome 2 (1); Meckel syndrome 3 (1); Meckel syndrome 4 (2); Meckel syndrome 5 (1); Meckel syndrome 6 (3); Meckel syndrome 13 (1); autosomal recessive polycystic kidney disease (36); autosomal dominant polycystic kidney disease (44)
